Lesch-Nyhan syndrome
Mus musculus, Alliance of Genome Resources disease annotations

A purine-pyrimidine metabolic disorder characterized by mental retardation, spastic cerebral palsy, choreoathetosis, uric acid urinary stones, and self-destructive biting of fingers and lips that has material basis in mutation in the HPRT1 gene on chromosome Xq26.

Identifier: DOID:1919
Synonyms: choreoathetosis self mutilation hyperuricemia syndrome; choreoathetosis self mutilation syndrome; choreoathetosis self-mutilation syndromes; complete HGPRT deficiency disease; complete HPRT deficiencies; complete HPRT deficiency
Parent terms: is a X-linked recessive disease; is a syndrome; is a purine-pyrimidine metabolic disorder; is a Metabolic Brain Diseases, Inborn; is a X-Linked Intellectual Developmental Disorders
Evidence codes: IEA electronic annotation; TAS traceable author statement

Associated genes (3):
- Aprt (adenine phosphoribosyl transferase): implicated via orthology, IEA based on Aprt (Dme)
- Hprt1 (hypoxanthine phosphoribosyltransferase 1): implicated, TAS (Hprt1<b-m3>) PMID:11297820; TAS (Hprt1<b-m3>) PMID:7509865 | implicated via orthology, IEA based on HPRT1 (Hsa)
- Xdh (xanthine dehydrogenase): implicated via orthology, IEA based on XDH (Hsa)
